dATP diphosphatase activity
Danio rerio, Gene Ontology annotations

Catalysis of the reaction: dATP + H2O = dAMP + H+ + diphosphate.

Identifier: GO:0008828
Synonyms: 2-hydroxy-(d)ATP pyrophosphatase activity; 2-hydroxy-(deoxy)adenosine-triphosphate pyrophosphatase activity; dATP pyrophosphohydrolase activity
Parent terms: is a nucleoside triphosphate diphosphatase activity
Aspect: molecular function
Evidence codes: IEA electronic annotation

Genes annotated directly (1):
- nudt1 (nudix (nucleoside diphosphate linked moiety X)-type motif 1): enables, IEA
